Macromolecule Biosynthetic Process (GO:0009059)
Homo sapiens, Enrichr library GO Biological Process 2026

Set type: genes annotated to a Gene Ontology biological process
Resource: http://www.geneontology.org/

Genes (243):
RPS26, MRPL43, RPS4Y1, ST8SIA2, DARS1, NPC1, RPS4X, EEF1G, RPLP1, MRPS18B, RPS21, RPL10, RPL4, RPL31, ALG3, RPS19, RPS20, RPL12, MRPS21, ST3GAL2, RPS13, EIF5AL1, FUT2, PSAP, IGF2BP3,
CDKAL1, B3GNT5, MRPL55, RPS27A, RPL23, RPL35A, AQP11, GON7, MRPL12, MRPL36, C20orf173, MRPL11, ABCC6, MRPS7, ST3GAL6, MRPL42, GTPBP1, FUT4, SLC11A1, ST3GAL5, A4GNT, NACA, GSPT1, ST8SIA3, EXT1,
TMEM59, RPS25, POFUT3, MRPL37, ENPP1, B3GNT6, RPL15, UBA52, RPL11, RPL27, GOLGA2, MRPS16, ST6GALNAC1, COG3, ALG2, GMPPB, RPL19, EXT2, RPS5, RPSA, NOX4, HAS1, RPL13A, RPL7, FUT7,
RPS24, RPL8, RPLP0, MRPL52, GAL3ST4, MRPS18A, RPL32, RPS4Y2, FUT6, RPL13, RPLP2, RPL23A, RPL17, RPL30, RPL35, EEF1A2, EIF5A2, FUT5, DAD1, RPS15, HARS1, MRPL22, RPL18, MRRF, ALAS2,
RPL14, ANGPT2, MRPL41, MRPS14, SRBD1, RPL6, HAS2, DDOST, MRPL13, RPL5, MGAT4A, GCNT1, HARS2, RPL41, TUFM, MRPL34, RARS1, COL5A1, FARSB, RPL36, GSPT2, RPS6KB2, MRPS11, EIF4EBP2, EIF5A,
ALG1, FBN1, RPS18, MRPS6, RPL7A, LAGE3, RPS17, GOLPH3, ABCF1, GAL3ST2, INHA, RPL18A, PABPC4, MRPL9, GTPBP2, RPS14, UMOD, RPL37A, MRPL35, MRPS33, MRPL32, EEF1A1, MGAT4B, HESX1, MRPL10,
RPL29, RPL10A, RPL26, RPL3L, MRPS17, TNIP1, RPS28, ASMT, HAS3, EEF1B2, RPL27A, RPS11, RPS10, AGO2, RPL22, RPS27, RPS8, MRPL3, EEF1D, SARS1, MRPL18, RPL34, ATP7A, RPL28, DHPS,
INHBA, RPS29, RPS12, FUT1, KCNJ1, B4GALT5, SIX3, PTH, ST8SIA4, MRPL24, EIF4G1, ST6GALNAC2, OSGEP, MRPS12, RPL3, TP53RK, MRPS5, SERP1, GCNT2, B3GALT5, RPL39, RPL21, RPS7, ST3GAL4, FUT9,
RPL24, TPRKB, B3GALT2, RPS16, ALG1L2, ALAS1, APOE, MRPS15, RPS27L, GALNTL5, RPS3A, RRBP1, RPS6, FKTN, B3GALNT2, EEF2, RPS15A, MRPS18C, EEF2K, WARS1, RPS23, COPS5, RPL9, RPL37, RPL36A,
RPS2, MRPL28, ARFGEF1, PDGFB, ST3GAL3, RPL38, COG7, YARS2, NUS1, MRPL23, MRPL27, ST3GAL1, MRPL51, PMM2, HBS1L, LARGE1, RPL10L, FAU
